childhood kidney cell carcinoma
Rattus norvegicus, Rat Genome Database disease ontology annotations

Identifier: DOID:4454
Synonyms: pediatric renal cell carcinoma
Parent terms: is a renal cell carcinoma
Evidence codes: ISO sequence orthology

Genes annotated directly (1):
- Dicer1 (dicer 1 ribonuclease III): ISO from ClinVar PMID:25741868
